# PIP4K2C (phosphatidylinositol-5-phosphate 4-kinase type 2 gamma)

Organism: Homo sapiens
Source: KEA3, HIPPIE library
Content: binding partners from HIPPIE

Interacting proteins (57):
AHCYL2, APBA3, APP, ARHGAP22, ARL6IP4, BRAF, BTK, CAMKV, CSNK2A1, CSNK2A2, DDX23, DNAAF8, EAF1, EFTUD2, ELAVL1, EPB41L3, FBXO25, GPBP1L1, GSPT2, HIF1AN, HSD17B10, INPP5E, LZTS2, MED4, MTPN,
MYL9, NCAPD3, NF2, PIP4K2A, PIP4K2C, PIP5K1A, PIP5K1B, PJA1, PLCB1, PLCB2, PLCB3, PLCB4, PLCD1, PLCD3, PLCD4, PLCG1, PLCG2, POC1B, PRICKLE3, PTCH1, ROCK1, ROCK2, SCIN, SKP1, SUN2,
SYNJ1, SYNJ2, TNFRSF19, TNFRSF1A, TULP3, ZNF428, ZRANB2
